Gene list: MP_ABNORMAL_LIVER_VASCULATURE_MORPHOLOGY
Species: Mus musculus
Database: MSigDB 2026.2.Mm, Mammalian Phenotype Ontology
Description: any structural anomaly of the blood vessel network of the bile-secreting exocrine gland
Exact source: MP:0009820

Members (109):
Gba1, Met, Cmip, Coro1c, Slc20a2, Hey2, Pygl, Rpgrip1l, Setd5, Raf1, Ssr2, Epha3, Ccr5, Lpo, Dbn1, Zdhhc13, Enpp1, Trim37, Nwd1, Prrc2b, Pthlh, Sart1, Slc25a17, Uaca, Ccn3,
Foxp3, Fut8, Creld2, Naglu, Map2k4, Rgn, Ctbs, Lpl, Smg9, Rundc1, Kifbp, Gas2l2, Entpd5, Gnmt, Brd2, Hgsnat, Trex1, Atp11a, Sh3pxd2a, Mfsd1, Rap1gds1, Nr1h4, Jarid2, Myh10, Capza2,
Cfap53, Cbx6, Epas1, Arsg, Manba, Casz1, Gbe1, Adm, Ngfr, Morc2a, Xpnpep1, Adcy9, Actn4, Ptger4, Tcf7l2, Csf1, Exoc3l2, Cp, Cyp11a1, Dnm1l, Pecam1, Th, Npc1, H13, Ahr,
Jak1, Morf4l1, Mybphl, Hgf, Cog6, Ehbp1l1, Nxn, Myb, 4933434E20Rik, Lif, Loxl2, Spta1, Ccr1, Scn5a, Jag1, Neu1, Slc20a1, Med1, Prkag1, Rfx5, Hspg2, Glmp, Prmt7, Mtf1, Rb1,
Foxm1, Foxo6, Man2b1, Mpv17, Lipa, G6pc1, Tulp4, Acvrl1, Zmynd11
